Set: PMC3101870__F1
Species: Homo sapiens
Database: Harmonizome dataset PFOCR Pathway Figure Associations 2023
Description: Three levels of regulation of the IGF-IR pathwayand its components (Pathway Figure Optical Character Recognition, )
Study: PMC3101870
Link: https://pfocr.wikipathways.org/figures/PMC3101870__F1.html
Set type: pathway

Genes (9):
PTEN, IGF1, GHRH, BAD, GRB2, IGF2, MTOR, IGF2R, IGF1R
